Disease: X-linked atrophic macular degeneration
Species: Xenopus laevis
Database: Alliance of Genome Resources disease annotations
Description: A macular degeneration characterized by macular atrophy causing progressive loss of visual acuity with minimal peripheral visual impairment that has material basis in hemizygous mutation in RPGR on chromosome Xp11.4.
Identifier: DOID:0112157
Parent terms: is a X-linked recessive disease; is a X-Linked Macular Dystrophy
Evidence codes: IEA electronic annotation

Associated genes (1):
- rpgr.S (retinitis pigmentosa GTPase regulator S homeolog): implicated via orthology, IEA based on RPGR (Hsa)
